Organism: Drosophila melanogaster
Source: FlyBase phenotype annotations (phenotypic class, or the anatomical structure affected)

Genes whose perturbation gives this phenotype (23):
- rho (rhomboid): rho<7M43> PMID:1997208
- Wnt5 (Wnt oncogene analog 5): Wnt5<D7> PMID:12660735
- ptc (patched): ptc<unspecified> PMID:15754211
- comm (commissureless): comm<1> PMID:12165468
- vvl (ventral veins lacking): vvl<Zm> PMID:9735360
- en (engrailed): en<54> PMID:17126316
- S (Star): S<1> PMID:1997208
- spdo (sanpodo): spdo<G104> PMID:9550717; spdo<C55> PMID:9550717; spdo<K433> PMID:9550717
- drl (derailed): drl<R343> PMID:12660735; drl<Red2> PMID:10591215
- pnt (pointed): pnt<unspecified> PMID:27747439
- spi (spitz): spi<1> PMID:1997208; spi<GR883> PMID:1644292; spi<IDB7> PMID:1644292
- beta-Spec (beta Spectrin): β-Spec<em6> PMID:17121810
- oc (ocelliless): oc<9> PMID:1997208
- SoxN (SoxNeuro): SoxN<GA1192> PMID:16979619
- Src64B (Src oncogene at 64B): Src64B<KR.hs.2sev> (heat sensitive) PMID:8378088
- robo1 (roundabout 1): robo1<4> PMID:10892742
- CadN (Cadherin-N): CadN<M19> PMID:21117153
- sas (stranded at second): sas<15> (embryonic stage 16) PMID:23764287
- Abl (Abl tyrosine kinase): Abl<4> PMID:18948420
- sli (slit): sli<2> PMID:1997208; sli<2> PMID:11404414; sli<GA945> PMID:11404414
- fra (frazzled): fra<Z965> PMID:18948420
- pros (prospero): pros<139> PMID:7680635; pros<m4> PMID:7680635; pros<m44> PMID:7680635; 2 more
- nerfin-1 (nervous fingers 1): nerfin-1<54> PMID:15617679

Phenotype: larval anterior commissure
Most anterior of the two main commissures found in each neuromere (the only commissure in A9) of the larval ventral nerve cord (Landgraf et al., 2003; Birkholz et al., 2015). In some segments, at some stages these can be further divided into multiple components along the dorsal-ventral axis (Truman et al., 2004; Birkholz et al., 2015; Hartenstein et al., 2018).
Identifier: FBbt:00001105
Synonyms: aC; embryonic/larval anterior commissure
Parent terms: is a symmetrical commissure; part of larval central nervous system
Child terms with annotated genes: larval abdominal anterior commissure (1)
